Organism: Homo sapiens
Source: Enrichr library Rare Diseases AutoRIF Gene Lists
Set type: genes associated with a disease
Resource: https://amp.pharm.mssm.edu/geneshot/

Genes (108):
- PKHD1 (PKHD1 ciliary IPT domain containing fibrocystin/polyductin)
- FGFR3 (fibroblast growth factor receptor 3)
- CDK1 (cyclin dependent kinase 1)
- TGFB1 (transforming growth factor beta 1)
- SCN1A (sodium voltage-gated channel alpha subunit 1)
- TG (thyroglobulin)
- SDHB (succinate dehydrogenase complex iron sulfur subunit B)
- C2 (complement C2)
- MTOR (mechanistic target of rapamycin kinase)
- CEACAM5 (CEA cell adhesion molecule 5)
- PAFAH1B1 (platelet activating factor acetylhydrolase 1b regulatory subunit 1)
- PAK1 (p21 (RAC1) activated kinase 1)
- RPTOR (regulatory associated protein of MTOR complex 1)
- GRM5 (glutamate metabotropic receptor 5)
- STK11 (serine/threonine kinase 11)
- MYC (MYC proto-oncogene, bHLH transcription factor)
- GSK3B (glycogen synthase kinase 3 beta)
- PI3 (peptidase inhibitor 3)
- RAP1GAP (RAP1 GTPase activating protein)
- NF2 (NF2, moesin-ezrin-radixin like (MERLIN) tumor suppressor)
- CD68 (CD68 molecule)
- XBP1 (X-box binding protein 1)
- PKD2 (polycystin 2, transient receptor potential cation channel)
- FLCN (folliculin)
- NOS2 (nitric oxide synthase 2)
- EIF4EBP1 (eukaryotic translation initiation factor 4E binding protein 1)
- TBC1D7 (TBC1 domain family member 7)
- CDKN1B (cyclin dependent kinase inhibitor 1B)
- PKD1 (polycystin 1, transient receptor potential channel interacting)
- PTK2 (protein tyrosine kinase 2)
- TSC2 (TSC complex subunit 2)
- PDGFRB (platelet derived growth factor receptor beta)
- RICTOR (RPTOR independent companion of MTOR complex 2)
- DDIT4 (DNA damage inducible transcript 4)
- OGG1 (8-oxoguanine DNA glycosylase)
- MDM2 (MDM2 proto-oncogene)
- BRAF (B-Raf proto-oncogene, serine/threonine kinase)
- PIK3CA (phosphatidylinositol-4,5-bisphosphate 3-kinase catalytic subunit alpha)
- TSC1 (TSC complex subunit 1)
- ARC (activity regulated cytoskeleton associated protein)
- CRTC1 (CREB regulated transcription coactivator 1)
- CD34 (CD34 molecule)
- CCNB1 (cyclin B1)
- IKBKB (inhibitor of nuclear factor kappa B kinase subunit beta)
- STAT3 (signal transducer and activator of transcription 3)
- EGF (epidermal growth factor)
- AMHR2 (anti-Mullerian hormone receptor type 2)
- BDNF (brain derived neurotrophic factor)
- CASP3 (caspase 3)
- IRS1 (insulin receptor substrate 1)
- SREBF1 (sterol regulatory element binding transcription factor 1)
- EMX2 (empty spiracles homeobox 2)
- CRTC2 (CREB regulated transcription coactivator 2)
- EIF4E (eukaryotic translation initiation factor 4E)
- NF1 (neurofibromin 1)
- HIF1A (hypoxia inducible factor 1 subunit alpha)
- CCND1 (cyclin D1)
- RAC1 (Rac family small GTPase 1)
- CA1 (carbonic anhydrase 1)
- RHOA (ras homolog family member A)
- PGD (phosphogluconate dehydrogenase)
- SQSTM1 (sequestosome 1)
- EGFR (epidermal growth factor receptor)
- CDK2 (cyclin dependent kinase 2)
- OLIG2 (oligodendrocyte transcription factor 2)
- MITF (melanocyte inducing transcription factor)
- DCX (doublecortin)
- CDKN2A (cyclin dependent kinase inhibitor 2A)
- REN (renin)
- RHEB (Ras homolog, mTORC1 binding)
- MMP2 (matrix metallopeptidase 2)
- SIRT1 (sirtuin 1)
- TCF3 (transcription factor 3)
- AKT1 (AKT serine/threonine kinase 1)
- PTEN (phosphatase and tensin homolog)
- CTNNB1 (catenin beta 1)
- FLNA (filamin A)
- TP53 (tumor protein p53)
- TFE3 (transcription factor binding to IGHM enhancer 3)
- VEGFA (vascular endothelial growth factor A)
- CDKN1A (cyclin dependent kinase inhibitor 1A)
- POMC (proopiomelanocortin)
- SLC2A1 (solute carrier family 2 member 1)
- GFAP (glial fibrillary acidic protein)
- MEN1 (menin 1)
- CCL2 (C-C motif chemokine ligand 2)
- AKT1S1 (AKT1 substrate 1)
- RHO (rhodopsin)
- BAD (BCL2 associated agonist of cell death)
- CDK4 (cyclin dependent kinase 4)
- CAD (carbamoyl-phosphate synthetase 2, aspartate transcarbamylase, and dihydroorotase)
- FASN (fatty acid synthase)
- CDC42 (cell division cycle 42)
- RPS6 (ribosomal protein S6)
- SRC (SRC proto-oncogene, non-receptor tyrosine kinase)
- FH (fumarate hydratase)
- LYN (LYN proto-oncogene, Src family tyrosine kinase)
- IGF1R (insulin like growth factor 1 receptor)
- AKT3 (AKT serine/threonine kinase 3)
- TERT (telomerase reverse transcriptase)
- VHL (von Hippel-Lindau tumor suppressor)
- RAF1 (Raf-1 proto-oncogene, serine/threonine kinase)
- PDK1 (pyruvate dehydrogenase kinase 1)
- CA2 (carbonic anhydrase 2)
- NES (nestin)
- GAN (gigaxonin)
- UBE3A (ubiquitin protein ligase E3A)
- ULK1 (unc-51 like autophagy activating kinase 1)

Gene set: Tuberous sclerosis type 2
